# sulfate:chloride antiporter activity

Organism: Homo sapiens
Source: Gene Ontology annotations
Aspect: molecular function
Evidence codes: IDA direct assay

Enables the transfer of a solute or solutes from one side of a membrane to the other according to the reaction: chloride(in) + sulfate(out) = chloride(out) + sulfate(in).

Genes annotated directly (1):
- SLC26A8 (solute carrier family 26 member 8): enables, IDA PMID:11278976

Identifier: GO:0160044
Parent terms: is a solute:inorganic anion antiporter activity; is a secondary active sulfate transmembrane transporter activity; is a chloride transmembrane transporter activity
